GO term: cyclin E2-CDK2 complex
Species: Gallus gallus
Database: Gene Ontology annotations
Description: A protein complex consisting of cyclin E2 and cyclin-dependent kinase 2 (CDK2). Cyclins are characterized by periodicity in protein abundance throughout the cell cycle. Cyclin-dependent kinases represent a family of serine/threonine protein kinases that become active upon binding to a cyclin regulatory partner.
Identifier: GO:0097135
Parent terms: is a cyclin-dependent protein kinase holoenzyme complex
Aspect: cellular component
Evidence codes: IEA electronic annotation

Genes annotated directly (1):
- CDK2 (cyclin dependent kinase 2): part of, IEA
